# Adenocarcinoma of lung (disorder)

Organism: Homo sapiens
Source: Enrichr library DisGeNET
Set type: genes associated with a disease
Resource: https://www.disgenet.org

Genes (1186):
CLDN18, POLR1D, MMP10, SLC19A1, MEG3, WLS, ADRB1, PARP1, GCLC, FER, CIP2A, CLDN3, RHOB, MIR452, ERCC2, ERVK-20, IRAK1, MIR30A, CCN2, SLC22A3, ATG3, PIGN, SFTPC, RALBP1, SFXN1,
CLDN1, HNRNPA1, FGF7, LAMTOR2, BPY2B, BTNL2, EIF4EBP1, TAGLN2, CRABP2, DUSP6, ARHGAP24, GALNT14, TIMP2, BRCA2, YWHAB, ALK, MORF4L1, CCNB2, KEAP1, RAD52, MMP14, PTOV1, CLPTM1L, CXCL12, MIR1290,
S100A7A, RECK, NFATC2, HYKK, RPS6KA1, CCR7, CD34, CMTR2, TTN, SNAI1, RGMB-AS1, FOXP3, TAGLN, FLT1, CASP8, ABCF1, HOXA11, MID1, MIR381, ABCC1, MIR34A, SFTPA1, KLF6, FRY, TRPM6,
SFTPB, COL4A5, MAP2K1, IL2, RRM2, CHRNA5, HGF, MARCKSL1, TOMM40, CAT, LBR, TIMM8A, TRIM33, RICTOR, JAK2, SMAD4, ZNF384, F2RL1, KRT7, LMNB1, XRCC1, TMEM106B, CYP24A1, DPYD, PRAME,
ACIN1, THBS1, UCK2, SATB1, CDK4, MMP2, HK2, MIR181A2, EIF2B5, PRKCA, MIR519D, EPAS1, SGK2, ETS1, PIK3CB, AKT1, MIR134, NUCLEOLIN, DLK1, APEX1, FBXW7, FGFR4, RAC3, MDM2, CEACAM3,
U2AF1, MIR200B, POLR1HASP, IS1, MRE11, CYP2B6, GRAP2, LSAMP, RAD51B, MIR154, NANOG, IPO4, CYP2A6, PRF1, MSLN, CCDC6, EIF3E, AK4, BMI1, PDCD6, SHH, PSMA7, POFUT3, WDR3, BCL2L11,
KPNA2, MICA, TACC3, GPX4, ANP32A, IL17A, KSR2, ALDH18A1, CXCL14, LINC-ROR, FAS, EREG, EEF1A2, POU3F2, CTAG1A, RRS1, GSTT1, NNAT, MIR142, PR@, DACH1, PIK3R3, VIM, RIPK4, MUC4,
MTAP, TACSTD2, SND1, RPS15A, DDR2, SIRT1, MIR31, STAT3, MIR126, FSBP, SLC25A3, TSBP1, CNR1, LDHC, CLDN2, FGF9, HNF1B, IFITM3, MIR149, RAD9A, DDT, MAP3K15, F3, MIR125A, PIK3CG,
STAT5A, ICAM1, MIR608, STK39, HSPB3, BZW2, EIF3A, XXYLT1, NTRK3, NOTCH1, CADM1, PLK1, LILRB1, SMARCA2, LRP1, SNORD22, SEMA3C, BLVRB, TFAP2B, IL6, PKP3, MYBPH, CIMIP1, USP14, CAV1,
MIR192, MX2, TIMM10, FGF2, INSR, CCT5, CLDN7, RPS6KA6, SRSF2, CDCA2, MIRLET7C, CDKN2A, AURKC, CPOX, AKR1B10, CD40LG, SNORD14D, SGSM3, JMJD6, EZR, CALU, CYGB, RCL1, EP300, MPG,
GDE1, KRT8, NSD1, BRAF, YWHAG, FAM13A, HCG21, F11R, CTNNBL1, TLE5, FGFR2, PDCD4, PERP, LEPQTL1, ATR, DNMT3B, OSM, GSTK1, NTRK2, TFDP1, NKX2-1, UGCG, MMP1, MIR21, MIR214,
FOXA1, CCR5, LINC01828, MIR20A, TERT, TGFB3, ANXA5, EAF2, XRCC6, EIF4H, TGFBR2, RPL19, ETV5, CTNND1, SLC35A4, SYT1, BMP4, MIR511, CFH, EIF2B1, TERF2IP, RALY, CEACAM21, NEK1, NTSR1,
S100A1, CPSF4, AHCY, JUND, FOXM1, CPM, USP8, TRIM31-AS1, HIP1, DIP2A, RPL27A, IMPDH2, KIT, ACSL4, TCF4, TK1, IREB2, MIR1236, CERK, TNK2, MUC16, SOX2-OT, SCYL2, ERCC1, PTK2,
TSC1, SLC15A2, SP1, UCN3, PTN, CDKN2B-AS1, ANXA1, LMTK2, ACVR1B, GALNT3, TM4SF4, EPHA1, PAM, RPLP0P2, HDAC1, CSRP3, TLR4, SLC2A10, MUC1, RPP14, CLDN6, ANIB1, PARG, PBK, GRWD1,
APOE, KLF8, PTPN11, FEN1, HCG15, MIR15B, NUP210, WHR1, ERBB4, AIM2, MED19, LINC00824, HELLS, CD274, GUSB, SUB1, PRR13, IGF2BP3, FERMT1, BP53, MIR27A, MXRA5, MIR297, PDCD1, SNORD138,
PCNT, MIR326, RAB5A, LDHA, NDRG1, GSTM2, TRPC3, CFLAR, ARHGAP35, PSMD9, EPCAM, GPC3, LATS1, SLCO6A1, LAPTM4B, NSUN3, HPRT1, BAG1, UGT2B17, BSG, NECTIN4, HMOX1, CLU, XPA, UHRF1,
HSP90AA1, PLK2, MIIP, PARK7, DROSHA, CBR1, LMNA, USP22, KAT2B, SRPK1, IL32, PTK2B, CBX3, S100A2, TRAF2, ITK, NOP56, ARHGAP1, MSH5, CHRNB4, COX8A, CRISP2, PTPRG, KIDINS220, MEST,
SPZ1, TESC, GRB2, MMP9, CLEC10A, PSKH2, LIMD1, POLDIP2, LDB2, CTNNBIP1, KLK3, CTNNB1, MPO, SUCLG2, CENPA, EDN3, SOX9, OPCML, TLR9, MAP1LC3A, FOSL1, SUPT20H, SMARCD1, NRG1, CASP9,
GJB2, BDKRB1, KCNH1, MIR34B, PTPA, RUNX3, CYP2A13, SNORD15A, PTPN13, KHDRBS2, ALDH3A1, YWHAZ, TFAP2A, EPOR, RPS6, SACK1A, PSAT1, SMAD3, ASCL1, LUM, ERVK-6, SLIT2, RHOA, MKI67, PPP1R2C,
ANG, CYP1B1, ACAT2, MDK, NR0B1, BCL2, PPAN, IGBP1, POFUT4, TTF1, MSH6, IRAK2, SULF1, MRPL12, MMP7, PPP1R18, UBE2I, SLC34A2, SNORD14E, ERRFI1, TICAM2, MCTS1, FUT3, HPGDS, ROR1,
SRC, MEN1, ABCB1, FUT6, ADAM17, FOLR1, MUC5AC, SULF2, KCNQ1OT1, BRD4, DDX5, SRM, CEACAM7, ACKR3, HCG9, NAPSA, S100B, LAMA2, GAPDH, WDR77, PTGS2, RET, HOXB9, XK, LMO3,
GNG11, SEMA4B, GJB6, MIR95, LAMC2, S100A9, LHX3, HMGB2, ZNRD2, CRMP1, PRKD2, CEACAM6, WT1-AS, TTK, MSH2, EGF, OGG1, HDGF, PDPN, PPP2CA, IQSEC1, GOLM1, GSK3B, PRKAR1A, IGF1,
CD82, VAMP2, SLC2A1, HOTAIR, XAGE1A, EIF2B4, CD80, EPB41L3, NOTCH2, SDCBP, MIR532, RAD54B, RAC1, PSMD2, FST, ID1, ATM, PIN1, POU5F1, VAV1, MCAT, MIR150, TNXB, NEUROD1, CD40,
NBN, MIR155, TP63, GALK2, ELANE, MIR3941, ADRB2, PAFAH1B1, MALAT1, PEBP4, E2F3, ORAI3, SRPK2, IKBKB, HNRNPD, MIR29B1, SNTG1, BIRC5, EFNA1, MIR182, RIN1, MIR100, REXO2, TRIM31, SLC16A1,
ELF3, CFP, IGF2, SLC7A5, VEGFD, DELEC1, KCNQ1, SERPINA1, GPRC5A, HSPA4, HOXA@, TBX5, ARAF, MRM2, PODXL, ACTA2, PIK3CA, SF3B6, XDH, SFTPA2, CYP1A1, ING4, HDAC9, NAF1, FOS,
SERPINB4, NBPF9, PLS1, FSTL1, NRAS, FOXA2, TWIST1, BHLHE41, EIF4E, SFRP1, CYP19A1, TEC, NPM1, DDR1, CANX, GSTP1, BAP1, GAS5, KRAS, NCOA3, CSNK1E, PDCD5, TNFSF10, FN1, S100A4,
NPM3, SFTPD, MSN, MRPS5, NOP58, BDKRB2, ZHX2, PRKCI, GPC5, ERP29, NFE2L2, LDHB, IL1A, DIO3, SOS1, SEMA6A, MIGA1, FUT5, CHD1L, GADD45A, CCR6, SPP1, GUCY2F, HSPB2, TGFA,
GSN, PTHLH, DCTN4, NBR1, REG1A, DOT1L, HAL, MIR1297, HAVCR2, DUSP4, MIR363, EPHB2, VEGFC, FOXO1, IBSP, SRR, NLRP1, PSG2, TAOK2, ARHGEF7, MIR650, ALDOA, XAGE1B, CDKN1A, SELE,
MCL1, PPP3CA, FGFR3, MIR320A, SLC4A4, CSF2, BPTF, MIR483, NAA10, LUADT1, PRSS55, CD9, STMN1, RCC2, SQSTM1, JAG2, IL10, CNTN1, MIR136, MIR186, CHEK1, OLA1, GJB1, UFL1, PDK1,
PTEN, PRKDC, EGFR, MIR451A, IFI27, GNPNAT1, CAPG, NAT2, PLAGL2, PKNOX1, GORASP1, RAP1A, DOCK4, DNAI7, DOK2, CXCL8, SLK, APOM, GDF15, ENO1, SLC12A2, ADAMTS7, MRTFB, MLH1, SH3PXD2A,
SIX3, RPS6KC1, ECT2, CYP2E1, SMUG1, SRCIN1, MIR449A, NOX1, AIMP2, ROS1, PXN, CRKL, SNORD35B, ATXN1, CTSD, GATA6, CDK2AP2, EMX2, PRKCZ, SMAD2, TMED7-TICAM2, STAT5B, CFB, TRAF6, PAH,
RIT1, TUBA1C, RPSA, PIK3CD, TRA2B, MIR708, MIR30E, CCND1, MIR655, SUPT7L, COL5A1, ALKBH3, KDR, IGF1R, CDH2, CREBBP, EPHA3, BATF2, APC, KLF5, SMAD5, ADORA2A, CYP1A2, ABL1, ADAM9,
TBC1D9, CFL1, MT-ND6, PRMT5, BMX, BIK, PVR, MIA, BDNF, SLC12A1, FOSB, H2BC4, IL11, CDKN1B, NQO1, WDR62, JAK1, PTK7, LINC00243, ASPH, SLC4A7, TF, MIR224, BHLHE40, EPHA5,
SRSF1, COMMD3-BMI1, MIR145, GPI, SIAH2, ABCG2, ABCA3, CAMK4, ZEB2, ANO1, LGALS1, TXNRD1, ACE2, PABPC4, MAP3K8, TBXA2R, ERVW-1, MIR146A, CCL5, AQP3, GEMIN4, SETD2, GINS2, HK1, ERN1,
SMARCC1, WT1, S100A11, EPHA8, HSD17B10, MTOR, AHSA1, PRDX3, NEK10, APOA1, MIR143, MAPK14, HLA-DQA1, FUT9, PMEPA1, STRAP, GAR1, ATAD2, RASA1, IL12RB2, MIR296, EIF2AK1, CCL19, FUT7, ZEB1,
MIR218-1, TGM5, TRIM28, LMTK1, RELA, E2F1, HCG17, FOXO3, TLE1, EPHA4, GABPA, HOPX, ERBB2, CTAG1B, NLRP3, NME1, AHR, AGO2, CMA1, IRAK3, HCG18, MYC, MIR378A, EIF5, MET,
INSRR, CEACAM5, MS4A1, APC2, CHRNA3, NOTCH4, ERGIC3, MORF4L2, ARHGEF5, ENO2, MIR375, YWHAE, VEGFA, MAPK1, SLC5A8, MIR183, SRF, CCAR2, TYMS, DCTN6, JUN, IMMT, PKM, HNRNPK, RPL10A,
FOXP4-AS1, ARID1A, SMARCA4, GRP, WNK1, MSH5-SAPCD1, HRAS, RASSF1, LINC01852, RPL36A, MBTPS1, ASPM, BCL2L2, TAOK3, MIR29C, PROM1, PCNA, SHMT1, KIF5B, MIR33B, TCHP, PPP1R17, CCDC8, LAMA1, CCAT2,
DNAJB4, AICDA, RABGEF1, KRT19, VCP, EIF4G2, IRAG2, EIF5A, PRKN, PCBD1, ACLY, S100A14, CCL2, LPP, MIR370, FBL, MAP4K4, CD44, C2, ACO2, MTX1, CUEDC2, NEAT1, CHPT1, BRMS1,
TMED7, LINC00319, SNRPG, CDK9, GATA4, GNAS, STC1, SLC12A9, MOCS2, STRBP, PRDM1, TNF, MIR374A, HOXD@, AR, RAF1, CRYGD, FGF13, RDX, FOXP1, MACC1, NDUFA13, CEBPB, MIR99A, FUT4,
KIF14, DCK, CDK6, PPARGC1A, RRM1, SLC2A5, TIMP1, NFKB1, TFRC, TNK1, NUDT21, EML4, CXCR2, MIR195, SERPINB3, ALCAM, TAF9, TCF19, CIB1, IFNG, WRN, TPI1, MMP13, TAF1L, RFC4,
FAM227B, MMP15, SNORD14C, PTRH2, EZH2, MED1, NOTCH3, IPO5, ATAD3C, PPARG, GART, SOX2, XRCC5, AGTR2, AQP4, HTATIP2, MIR205, HDAC2, USP4, DHDDS, H1-10, DNMT3A, HIF1A, CDH1, MSH3,
FASTK, AIFM1, PTPRU, B2M, PPP2R1A, CRK, HOXB3, MNX1-AS1, APRT, MIR411, LTA, MFSD2A, RGMB, SCGB1A1, NCAM1, HMGB1, SLC12A3, SFN, AK5, MAP2K7, TP73, UBQLN1, IDH1, RPL13A, XPC,
MIR409, CASP3, CDC20, MYO18B, SEPHS1, ST18, AZGP1, EIF2AK2, SIN3A, SOD2, GSTM1, HSPB1, FBXW11, LAT, GRK6, GAB1, SLC67A1, MT-CO2, CDX2, BMP2, MIR210, TPSG1, FAAH, ATP5PD, LCN2,
TGFB1, RUNX2, CDKN2B, FASN, SIX1, ACTN4, TRIT1, ATAD3B, CDKN3, PMM2, STK11, YY1AP1, HOXA5, TP53, YAP1, MIR29B2, LAMP3, LINC01194, MOS, FBLN2, VDR, ATP2C1, MAGI2, GAS6, MIR122,
WDCP, BPY2C, FKBP11, TGFBI, HIC1, RASSF8, MIR423, ERBB3, EGR1, SAMD14, IL1B, PEBP1, DECR1, PGR, TRPA1, EPHA2, RANGRF, PAK5, MIR15A, BTG3, MAP2K4, TEKT5, INHBA, CDK12, FGFR1,
CABLES1, RNF19A, HTRA1, LATS2, SLC11A1, NCAPG2, ID3, ARHGDIA, ESR2, AKT2, ALB, CTNND2, CFDP1, SOD1, MIR198, MFN2, ULK1, HOXB7, ITGA11, KCNMA1, TJP1, BOP, HPSE, PRTN3, DICER1,
TOP2A, BPY2, CCK, NEK2, ARG1, HNF1A-AS1, EPHB6, APOBEC3B, JUNB, MIR29A, ESR1
